# tetracycline

Organism: Homo sapiens
Source: DSigDB
Evidence: approved drug, PubChem bioassay activity

Targets (18):
- CYP3A4 (cytochrome P450 family 3 subfamily A member 4)
- PLA2G7 (phospholipase A2 group VII)
- CYP2C9 (cytochrome P450 family 2 subfamily C member 9)
- ESR1 (estrogen receptor 1)
- PPP1CA (protein phosphatase 1 catalytic subunit alpha)
- BCL2L1 (BCL2 like 1)
- CYP2D6 (cytochrome P450 family 2 subfamily D member 6 (gene/pseudogene))
- HSP90AA1 (heat shock protein 90 alpha family class A member 1): IC50 22.4474 uM
- GRK2 (G protein-coupled receptor kinase 2)
- MCL1 (MCL1 apoptosis regulator, BCL2 family member)
- F2RL1 (F2R like trypsin receptor 1)
- PTPN7 (protein tyrosine phosphatase non-receptor type 7): IC50 8.33 uM
- ESR2 (estrogen receptor 2)
- SOD1 (superoxide dismutase 1)
- CYP1A2 (cytochrome P450 family 1 subfamily A member 2)
- CYP2C19 (cytochrome P450 family 2 subfamily C member 19)
- HTT (huntingtin)
- GSTO1 (glutathione S-transferase omega 1)
